# TPRX1 (tetrapeptide repeat homeobox 1)

Organism: Homo sapiens
Source: ChEA3 tissue library, heart
Content: genes co-expressed with the factor in samples of this tissue

Co-expressed genes (300):
AC128677.3, CTB-56J15.1, CTD-2206G10.2, RP11-511B23.4, RP11-95P9.1, RP11-760D2.12, RP11-1394O16.1, RP11-417B4.3, RP1-28C20.1, RP11-399F4.1, RP11-55C6.1, RP11-857B24.3, MTRNR2L9, NLRP5, DDX43P1, RP11-91K8.2, RP11-228G3.1, MTCYBP2, ARF4P4, FAM197Y6, AC000081.2, RP11-12A20.8, RPS11P1, RP11-893G17.4, RP11-1212A22.8,
FABP12, RP11-205A8.3, DDX3P2, GOLGA5P1, RP4-717I23.2, TUBB4BP5, REREP2Y, OR6C64P, RP11-555K2.2, SAR1AP3, RP11-428I12.1, RP11-122C5.2, AC073476.1, RP3-365I19.2, NXNP1, SEPTIN14P21, TLK1P1, OR10AC1, GS1-410F4.5, RP11-351O1.3, RFPL4AP3, MTCYBP17, RP11-1042B17.4, RP11-731D1.3, RPSAP67,
AC109344.1, AC005730.2, RP11-124D2.1, CIAO2AP1, DGAT2L6, RP11-291C6.1, RP1-172N19.3, RPL17P3, MED14P1, CHCHD3P2, RP11-640N20.5, RP11-696F10.1, RP11-334E6.4, KB-1433G4.1, RP1-107N3.2, RP1-3E10.2, RP11-13A1.2, RP11-509P12.1, RP11-137L10.5, HMGN1P28, OR1L1, OR4F17, RP3-348I23.3, OR13C6P, RPL36P19,
GRAMD4P4, IMMP1LP2, RP5-1173P7.1, RP11-778D9.9, RPL39P29, OR6C4, AC139085.2, BP-2168N6.1, CCNB1IP1P3, RP11-507D14.4, RPLP0P1, RP11-241F15.9, RP11-131M6.3, AKR1B1P6, RP11-448K10.1, MTND4P11, RP11-487E1.2, RP1-134O19.3, RP1-164L12.1, RPS27P1, RBMY2JP, RP11-501M7.1, ACTR3BP2, MTCO1P48, RP11-583F24.3,
IGLV8OR8-1, DDX11L8, RP11-38O14.5, DDX39BP1, RP11-178A10.3, PTP4A1P4, ISCUP1, ECM1P1, RP11-271K11.6, RP11-640M9.4, EIF4E2P1, HMGB1P46, RP11-486O13.3, CTD-2384B9.1, RPL17P40, RP11-5P18.3, ACTN4P2, RP11-747H7.1, EIF4E2P2, AL355480.4, RP11-172C16.5, RP11-44N21.2, PGAM5P1, RP11-756D7.1, MED28P6,
MTND4P19, RP1-95L4.2, DUX4L45, DUX4L18, OR51C4P, RP11-212F11.1, RP11-1195F20.7, MTND3P6, TSEN15P1, RP4-581O6.1, RP11-690C23.3, ATG3P1, RP11-370I10.4, CEACAMP6, RP11-54P19.1, SNRPEP9, RP11-611O2.6, RP11-632K21.7, RP11-467I20.4, RP11-470B22.1, IGKV1OR2-1, RPL37P10, CTD-2542C24.9, OR4F16, OR4F29,
RP1-20N2.7, RP11-443B9.1, CYP4A43P, RP11-304C16.3, HNRNPFP1, OR6J1, OR1Q1, RP11-411G2.1, THAP12P2, AP002530.2, CYCSP23, CABP5, FAM8A4P, AC084290.2, KRTAP12-3, ALDH7A1P2, KRTAP3-1, RP11-600G3.1, RP1-302D9.5, RP3-466I7.1, RP11-380I10.3, EIF4A1P11, RP11-114N19.5, METTL8P1, PRDX4P1,
RP11-651K21.1, RPL7L1P4, FAM166AP4, MTCO3P17, TRAJ40, MTCO1P39, AC016909.2, RP11-639F1.3, CCNB1IP1P1, SPZ1, TRAJ30, GRAMD4P2, AC073072.6, OR51R1P, AC006539.6, OR1L4, HMGN1P16, AP000445.1, RP1-273P12.1, RP11-11N6.1, MTND2P4, PCNAP3, IL31, TRAV37, RPS3P1,
RP11-294C11.10, HMGA1P7, XKRYP1, XKRYP2, AC004062.2, HIRAP1, RP11-701P16.3, SCP2D1, USP17L15, RP11-545E8.1, RP11-62C3.10, AC063976.1, POLR3GP2, AC079780.3, CYCSP29, RP11-123C5.5, RPL39P26, TAS2R41, NDUFB4P2, RP11-378I6.3, RP11-307O1.1, ASIC5, CTB-179I1.2, IGHV3-75, CTD-2287O16.3,
MESTP2, RP11-3J11.1, PDCL3P7, RPS29P12, RP11-204M4.1, USP9YP5, TREML5P, MTND1P24, CTB-161J7.1, RP11-291L19.1, RP11-414C16.1, CLNS1AP1, RP11-369K17.2, IQCF2, BSPH1, TRIM51, RP6-60B16.1, RP11-460E7.9, SNRPGP5, RNF11P2, HPRT1P1, RP11-1217F2.22, AKR1B1P2, AC006130.4, RP11-63K6.5,
KIF18BP1, MTCO3P2, RP11-463M16.5, TRAV33, RP11-231C14.8, CTC-788C1.2, AC011998.2, RPL39P28, OR56B1, H3P38, ACTR3BP4, CTD-2522B17.8, PGGT1BP2, IGHVII-74-1, RP11-166J5.1, SSU72L4, RP11-155G15.3, RP11-321E2.10, BEND7P1, RP11-763B22.11, AC009310.1, AKIRIN2P1, OR1S1, OR11J5P, CTD-2195M18.2,
ECM1P2, RP11-615J4.4, RP11-320J16.1, VN1R21P, MRPS35P3, PRAMEF8, RP3-406C18.2, HSPE1P12, RP11-294C11.7, TRAJ33, BPIFB5P, RPL21P9, TRBV24OR9-2, CTD-2110K23.1, RP11-432I13.5, RP11-457K10.2, MRPS21P7, RP11-111A24.1, SEPTIN2P1, MRPS33P2, AC117947.1, RP5-1077B9.5, GCSHP1, RP11-59K5.1, BRD7P6
